Organism: Escherichia coli K-12
Source: Gene Ontology annotations
Aspect: molecular function
Evidence codes: IBA biological aspect of ancestor; IDA direct assay; IEA electronic annotation

Genes annotated directly (1):
- gmhA: enables, IDA PMID:18056714; IEA; IBA

GO term: D-sedoheptulose 7-phosphate isomerase activity
Catalysis of the reaction: D-sedoheptulose-7-phosphate = D-alpha,beta-D-heptose 7-phosphate.
Identifier: GO:0008968
Synonyms: phosphoheptose isomerase activity
Parent terms: is a intramolecular phosphotransferase activity
